Organism: Homo sapiens
Source: Enrichr library BioPlex 2017
Set type: proteins that physically interact with the named protein or belong to its complex
Resource: http://bioplex.hms.harvard.edu/

Genes (14):
ANKFY1, BRCA2, CADPS2, FGFR1, HAPLN3, HSPA8, KLHL23, LONP1, PPP2R2D, PTPRD, SACK1H, TARBP1, UBR3, WDR47

Gene set: C19orf45
